Organism: Homo sapiens
Source: Probes & Drugs

Targets (18):
- CYP1A2 (cytochrome P450 family 1 subfamily A member 2): biochemical pActivity 4.5
- CYP2C19 (cytochrome P450 family 2 subfamily C member 19): biochemical pActivity 8.0
- CYP2C9 (cytochrome P450 family 2 subfamily C member 9): biochemical pActivity 7.8
- CYP2D6 (cytochrome P450 family 2 subfamily D member 6 (gene/pseudogene)): biochemical pActivity 7.3
- CYP3A4 (cytochrome P450 family 3 subfamily A member 4): biochemical pActivity 5.4
- FTL (ferritin light chain): biochemical pActivity 4.65
- GMNN (geminin DNA replication inhibitor): biochemical pActivity 5.0
- KMT2A (lysine methyltransferase 2A): biochemical pActivity 4.7
- LMNA (lamin A/C): biochemical pActivity 4.45
- MAPT (microtubule associated protein tau): biochemical pActivity 4.75
- MEN1 (menin 1): biochemical pActivity 4.7
- NFO: biochemical pActivity 4.6
- NPSR1 (neuropeptide S receptor 1): biochemical pActivity 5.0
- PMP22 (peripheral myelin protein 22): biochemical pActivity 4.57
- RORC (RAR related orphan receptor C): biochemical pActivity 4.6
- TACR1 (tachykinin receptor 1): antagonist; biochemical pActivity 9.1; cellular pActivity 9.03
- TP53 (tumor protein p53): biochemical pActivity 4.7
- TSHR (thyroid stimulating hormone receptor): biochemical pActivity 4.7

Compound: L-733,060
